# neurodevelopmental disorder with speech impairment and dysmorphic facies

Organism: Drosophila melanogaster
Source: Alliance of Genome Resources disease annotations
Evidence codes: IEA electronic annotation

A autosomal dominant intellectual developmental disorder characterized by developmental delay associated with mild to moderately impaired intellectual development or learning difficulties, behavioral or psychiatric abnormalities, and delayed speech and language acquisition that has material basis in heterozygous mutation in the SETD1A gene on chromosome 16p11.

Associated genes (1):
- Set1 (SET domain containing 1): implicated, CEC (P{TRiP.HMS01837}unspecified) PMID:32346159; CEA (P{TRiP.HMS01837}unspecified) PMID:32346159; CEC (P{TRiP.HMS00581}unspecified) PMID:32346159; 1 more | implicated via orthology, IEA based on SETD1A (Hsa)

Identifier: DOID:0070417
Synonyms: NEDSID
Parent terms: is a autosomal dominant intellectual developmental disorder; is a Facies; is a speech disorder
